Organism: Homo sapiens
Source: Enrichr library Rummagene kinases
Set type: gene sets mined from supplementary tables of open-access papers
Resource: https://rummagene.com/

Genes (45):
ARID1A B2M BIRC3 BIRC8 CASP8 CCND1 CD79B CENPA CTNNA1 DNAJB1 ELF3 ERCC3 ESR1 EZR FGF14 FLT4 GID4 H3C13 H3C14 H3C15 HDAC1 IFNGR1 IRF2 KEL LMO1
MAPK1 MITF MUTYH NFKBIA NTRK1 PAX5 PIK3CA POLD1 PRKDC RAC2 RBM10 RPTOR SDHC SLC19A1 SLX4 SOX2 TET1 TRAF2 WHR1 XIAP

Gene set: PMC9761125-atm-10-22-1246-supplementary.pdf-1-ACVR1B ACVR1B
Study: PMC9761125
